Cell type: Clear cells, Epididymis
Species: Homo sapiens
Database: singleCellBase
Papers: An atlas of human proximal epididymis reveals cell-specific functions and distinct roles for CFTR
Tissue: Epididymis

Markers, PMID 32855272 (1):
ATP6V1G3
